Gene list: abnormal regulatory t cell morphology
Species: Mus musculus (genes given as human orthologs)
Database: Harmonizome dataset MPO Gene-Phenotype Associations
Description: any structural anomaly of the specialized subpopulation of T cells that act to suppress activation of the immune system and thus maintain immune system homeostasis and prevent pathological self-reactivity; these may include T cells that express the CD8 transmembrane glycoprotein (CD8-positive T cells), those that express CD4 and CD25 (CD4-positive, CD25-positive regulatory T cells or Tregs) and other T cell types that have suppressor function (Mammalian Phenotype Ontology, MP_0004941)
Link: http://www.informatics.jax.org/searches/Phat.cgi?id=MP:0004941
Set type: phenotype
Association: gene-phenotype associations from phenotyping studies of knockout mice
Measurement: association by various assays depending on phenotype

Genes (56):
- IL2 (interleukin 2)
- XCL1 (X-C motif chemokine ligand 1)
- MAP3K14 (mitogen-activated protein kinase kinase kinase 14)
- PTPN22 (protein tyrosine phosphatase non-receptor type 22)
- IKBKG (inhibitor of nuclear factor kappa B kinase regulatory subunit gamma)
- FOXP3 (forkhead box P3)
- CARD11 (caspase recruitment domain family member 11)
- ARL4D (ARF like GTPase 4D)
- CD40LG (CD40 ligand)
- CD247 (CD247 molecule)
- AIRE (autoimmune regulator)
- TXNIP (thioredoxin interacting protein)
- CD27 (CD27 molecule)
- CD5 (CD5 molecule)
- SETD5 (SET domain containing 5)
- CD70 (CD70 molecule)
- MIR155 (microRNA 155)
- NCKAP1L (NCK associated protein 1 like)
- LAIR1 (leukocyte associated immunoglobulin like receptor 1)
- TESPA1 (thymocyte expressed, positive selection associated 1)
- BACH2 (BACH transcriptional regulator 2)
- TGFB1 (transforming growth factor beta 1)
- KRAS (KRas proto-oncogene, GTPase)
- PI16 (peptidase inhibitor 16)
- IER3 (immediate early response 3)
- CTSV (cathepsin V)
- E2F1 (E2F transcription factor 1)
- ZAP70 (zeta chain of T cell receptor associated protein kinase 70)
- LGALS9B (galectin 9B)
- THEMIS (thymocyte selection associated)
- BCL2L11 (BCL2 like 11)
- CARMIL2 (capping protein regulator and myosin 1 linker 2)
- IL2RB (interleukin 2 receptor subunit beta)
- MARCHF1 (membrane associated ring-CH-type finger 1)
- VDR (vitamin D receptor)
- CD28 (CD28 molecule)
- THBS1 (thrombospondin 1)
- LIG4 (DNA ligase 4)
- NFKB1 (nuclear factor kappa B subunit 1)
- IDO1 (indoleamine 2,3-dioxygenase 1)
- SGO1 (shugoshin 1)
- TOX (thymocyte selection associated high mobility group box)
- BATF (basic leucine zipper ATF-like transcription factor)
- GPR15 (G protein-coupled receptor 15)
- SYTL1 (synaptotagmin like 1)
- WDR37 (WD repeat domain 37)
- SELL (selectin L)
- HLA-DQB1 (major histocompatibility complex, class II, DQ beta 1)
- PDCD1 (programmed cell death 1)
- NFKBIA (NFKB inhibitor alpha)
- IL15 (interleukin 15)
- ZNF335 (zinc finger protein 335)
- FADS1 (fatty acid desaturase 1)
- PEX3 (peroxisomal biogenesis factor 3)
- CD1D (CD1d molecule)
- CD86 (CD86 molecule)
